Organism: Caenorhabditis elegans
Source: Gene Ontology annotations
Aspect: biological process
Evidence codes: IEA electronic annotation

Genes annotated directly: involved in, IEA (4):
- dsh-1 (DiSHevelled related)
- dsh-2 (DiSHevelled related)
- mig-5 (Segment polarity protein dishevelled homolog mig-5)
- Y46G5A.29 (uncharacterized protein)

Further genes annotated to more specific terms (105):
pam-1 elli-1 let-653 wrt-1 usp-46 cwn-2 ced-6 lit-1 calf-1 mab-5 hum-1 mat-1 sop-2 kri-1 pptr-1 sek-1 mig-14 nmy-2 hlh-27 meg-4 nas-39 drh-3 apx-1 sys-1 zyg-11
emb-30 unc-40 emb-27 ubc-9 ego-1 lat-1 rbx-1 mom-5 ref-1 nsy-4 hum-5 inx-19 cyb-2.2 meg-3 nop-1 hmp-2 mom-2 ced-1 mes-1 ham-1 par-6 sep-1 ekl-1 src-1 gsk-3
pop-1 math-33 mat-3 meg-1 meg-2 nob-1 nmy-1 T05H10.1 elc-1 npp-10 fzy-1 sor-3 tag-250 bar-1 nsy-7 pod-2 lin-22 apc-1 pptr-2 lin-18 ref-2 myo-6 cul-2 cyb-2.1 egl-19
odd-2 ced-12 pry-1 wrt-8 par-3 ced-7 rig-6 hlh-26 csr-1 lin-39 par-1 ceh-20 egl-5 par-5 ubq-2 wrm-1 uba-2 mig-21 hlh-25 sir-2.4 wrt-4 mom-1 ced-10 pgl-1 vab-3
nsy-1 cog-1 cdk-1 mbk-2 egl-20

GO term: regionalization
The pattern specification process that results in the subdivision of an axis or axes in space to define an area or volume in which specific patterns of cell differentiation will take place or in which cells interpret a specific environment.
Identifier: GO:0003002
Parent terms: is a pattern specification process
Child terms with annotated genes: tripartite regional subdivision (31); periodic partitioning (3); anterior/posterior pattern specification (68); dorsal/ventral pattern formation (1); proximal/distal pattern formation (5); cuticle pattern formation (1); segmentation (35); left/right pattern formation (34)
